Chromosome 16 trisomy
Homo sapiens, Enrichr library Rare Diseases AutoRIF ARCHS4 Predictions

Set type: genes associated with a disease
Resource: https://amp.pharm.mssm.edu/geneshot/

Genes (200):
BCL3 KDM2A KLF13 IGF2R GNB2 RERE WDR81 ABCC1 DHX58 MAN2C1 GNB1 ARAP1 LENG8 SIRPA PIP5K1C RPTOR NAPA DOT1L ATXN2L TEP1 GRINA WDTC1 GAK EHD1 MOGS
KDM6B ZMIZ1 FAM168A TLN1 CRTC2 SUN2 IQSEC1 AP5Z1 ARHGEF11 NOP9 EHBP1L1 MGAT1 HELZ2 TRIM25 TNIP1 AKAP8L DNM2 CAMTA2 RAPGEF1 PNPLA6 USF2 TGOLN2 ATN1 CHPF2 MINK1
MAPK8IP3 CSNK1G2 ATXN7L3 PPP1R12C CCAR2 STRN4 ABR ZSWIM8 SNRNP70 TOM1 LAMP1 CHD3 XAB2 POLR2A MED15 RAB5C CHMP4B ZMIZ2 RALGDS MAPKAPK2 PICALM TRAPPC14 NUMA1 TMEM63B TMEM127
DHX38 STAT5A GRAMD1A PIM3 ZNF592 OGFR PPP6R2 ZNF710 HTT TRAPPC10 MCM3AP MAFG PI4KA SEPTIN9 MAN2B1 PTPN23 ELF4 GNAI2 UBR4 PFKFB3 CLIP2 LRCH4 PACS1 ZC3H7B ARHGEF2
VASP LRP1 TMEM259 SRRM2 CMTR1 CPSF7 PARP10 AP5B1 DCAF15 PLEKHM2 ADAR CNOT3 SLC38A10 MED25 STAT6 MGRN1 SBF1 FOSL2 REXO1 ADD1 MARK2 NCOR2 TBC1D2B ZNF646 ZNF865
PCNX3 NEURL4 ZYX TICAM1 CABIN1 SBNO2 ACIN1 SEC16A TAOK2 ZC3H12A NUCB1 AGPAT3 KHNYN RP11-958N24.1 AMPD3 SDF4 ELL FBRS AP1B1 ANAPC2 PSAP SF1 FURIN SCAF1 NFKB2
UBTF RELB SART1 MYO9B PPP6R1 AKT1 DENND4B PPP3R1 ISY1-RAB43 TBC1D9B RAB35 UPF1 PRRC2A ARL8A GAA KDM5C MYH9 CLPTM1 GRK2 LGALS9 PRKCD ANXA11 CIC PACSIN2 STK40
TPCN1 DENND5A HECTD4 SRCAP PLEKHO2 KMT2B TYK2 LRP10 CLASRP PPARD PPP1R9B PBX2 CLCN7 FOXO4 RNF19B MEF2D MAP3K11 TFE3 TGFB1 PRR12 SKI SH3BP5L PHRF1 SUPT6H USP19
